# Microembolus

Organism: Homo sapiens
Source: DisGeNET, all sources
Class: Acquired Abnormality

Score below 0.1, mostly text-mined (7):
- APP (amyloid beta precursor protein)
- CD59 (CD59 molecule (CD59 blood group))
- GFAP (glial fibrillary acidic protein)
- MMP9 (matrix metallopeptidase 9)
- TGFBR1 (transforming growth factor beta receptor 1)
- FAM107B (family with sequence similarity 107 member B)
- MIR100 (microRNA 100)

UMLS: C0333227
